Disease: liposarcoma
Species: Rattus norvegicus
Database: Rat Genome Database disease ontology annotations
Description: A connective tissue cancer that arises in fat cells in deep soft tissue retroperitoneum and the extremities.
Identifier: DOID:3382
Synonyms: lipomatous cancer; liposarcomas; malignant lipomatous tumor; malignant tumor of Adipose tissue
Parent terms: is a sarcoma; is a connective tissue cancer; is a Adipose Tissue Neoplasms
Child terms with annotated genes: myxoid liposarcoma (2)
Evidence codes: ISO sequence orthology; ISS sequence or structural similarity

Genes annotated directly (8):
- Il22 (interleukin 22): ISS from MouseDO
- Fasn (fatty acid synthase): ISO from CTD PMID:20372807
- Nf1 (neurofibromin 1): ISO from CTD PMID:20601955
- Mir155 (microRNA 155): disease progression, ISO PMID:28036291
- Yeats4 (YEATS domain containing 4): ISO from CTD PMID:20601955
- Ddx41 (DEAD-box helicase 41): ISO from ClinVar PMID:25741868
- Fus (Fus RNA binding protein): ISO PMID:20332486
- Cdk4 (cyclin-dependent kinase 4): ISO from CTD PMID:20601955

Further genes annotated to more specific terms (1):
Ddit3
